Su(var)3-7 (Suppressor of variegation 3-7)
Drosophila melanogaster, TransmiR v3, ChIP-seq

Level 1: binding at a predicted promoter (74):
- dme-mir-10
- dme-mir-1001
- dme-mir-1003
- dme-mir-1012
- dme-mir-1013
- dme-mir-1015
- dme-mir-1016
- dme-mir-10404
- dme-mir-11182
- dme-mir-13b-2
- dme-mir-2283
- dme-mir-2489
- dme-mir-2493
- dme-mir-2498
- dme-mir-2500
- dme-mir-276a
- dme-mir-277
- dme-mir-281-1
- dme-mir-281-2
- dme-mir-303
- dme-mir-306
- dme-mir-307a
- dme-mir-308
- dme-mir-310
- dme-mir-311
- dme-mir-312
- dme-mir-313
- dme-mir-315
- dme-mir-317
- dme-mir-33
- dme-mir-34
- dme-mir-3641
- dme-mir-3644
- dme-mir-375
- dme-mir-4913
- dme-mir-4914
- dme-mir-4919
- dme-mir-4940
- dme-mir-4945
- dme-mir-4949
- dme-mir-4951
- dme-mir-4953
- dme-mir-4956
- dme-mir-4960
- dme-mir-4962
- dme-mir-4967
- dme-mir-4968
- dme-mir-4969
- dme-mir-4971
- dme-mir-4972
- dme-mir-4974
- dme-mir-4977
- dme-mir-4980
- dme-mir-4981
- dme-mir-4983
- dme-mir-4984
- dme-mir-4985
- dme-mir-7
- dme-mir-79
- dme-mir-9374
- dme-mir-9375
- dme-mir-9378
- dme-mir-9380
- dme-mir-9383
- dme-mir-965
- dme-mir-966
- dme-mir-967
- dme-mir-982
- dme-mir-991
- dme-mir-992
- dme-mir-999
- dme-mir-9b
- dme-mir-9c
- dme-mir-iab-8
